Organism: Mus musculus
Source: miEAA, NPInter precursor

microRNAs (3):
- mmu-mir-23a
- mmu-mir-23b
- mmu-mir-148b

microRNA set: Mxra8
